Gene list: sirt6
Organism: Homo sapiens
Source: Harmonizome dataset GeneRIF Biological Term Annotations
Set type: biological term
Association: gene-biological term associations from literature-supported statements describing functions of genes
Measurement: association by literature curation
sirtuin 6. This gene encodes a member of the sirtuin family of proteins, homologs to the yeast Sir2 protein. Members of the sirtuin family are characterized by a sirtuin core domain and grouped into four classes. The functions of human sirtuins have not yet been determined; however, yeast sirtuin proteins are known to regulate epigenetic gene silencing and suppress recombination of rDNA. Studies suggest that the human sirtuins may function as intracellular regulatory proteins with mono-ADP-ribosyltransferase activity. The protein encoded by this gene is included in class IV of the sirtuin family. Alternative splicing results in multiple transcript variants.[provided by RefSeq, Jul 2010] (NCBI Entrez Gene Database, 51548)

Genes (22):
AKT1, CTCF, FOXO1, HMGA2, KAT8, MDM2, MIR34A, MIR766, PARP1, PCBP2, PRKDC, PTGS2, RBBP8, SIRT1, SIRT3, SIRT6, SIRT7, SLC25A14, STUB1, TNF, TP53, USP10
